positive regulation of pseudopodium assembly
Mus musculus, Gene Ontology annotations

Any process that activates or increases the frequency, rate or extent of the assembly of pseudopodia.

Identifier: GO:0031274
Parent terms: is a regulation of pseudopodium assembly; is a positive regulation of plasma membrane bounded cell projection assembly
Regulates: positively regulates pseudopodium assembly
Aspect: biological process
Evidence codes: IBA biological aspect of ancestor; IDA direct assay; IEA electronic annotation; ISO sequence orthology; ISS sequence or structural similarity

Genes annotated directly (12):
- Kit (Kit proto-oncogene receptor tyrosine kinase): involved in, ISO; IEA
- Cdc42 (cell division cycle 42): involved in, IEA; ISO
- Apc (APC, WNT signaling pathway regulator): acts upstream of or within, ISO
- Cdc42ep2 (CDC42 effector protein 2): involved in, IBA; IEA; ISO
- Ccl21a (C-C motif chemokine ligand 21 (serine)): involved in, ISS; ISO
- Ccl21b (C-C motif chemokine ligand 21B (leucine)): involved in, ISO
- Cdc42ep4 (CDC42 effector protein 4): involved in, IBA; IEA; ISO
- F2rl1 (F2R like trypsin receptor 1): involved in, IDA PMID:12821670
- Gm14137 (predicted gene 14137): involved in, IBA
- Cdc42ep5 (CDC42 effector protein 5): involved in, IBA; IEA; ISO
- Cdc42ep1 (CDC42 effector protein 1): involved in, IBA; ISO
- Cdc42ep3 (CDC42 effector protein 3): involved in, IBA
